Organism: Homo sapiens
Source: ChEA3 tissue library, brain
Content: genes co-expressed with the factor in samples of this tissue

Co-expressed genes (300):
CTTNBP2, CFAP69, RPL12P48, RP11-749H20.3, HHAT, OR5BB1P, OR5D16, BMS1P1, ZBTB44, PARP15, PPP6C, CTC-250P20.2, KCNE4, KYNU, TMEM212, TIGD1, KLRD1, ANKRD20A19P, PTPRD, AKR1B15, BIN2P2, HTN1, ZC3H11D, FEZF2, CFLAR,
TSPYL5, TMEM182, SHISA9, WDPCP, XAF1, GNPDA1, CYSLTR1, TAF1A, GALR1, FAM228B, ANKRD36C, PCDHA4, SZT2, OPRM1, FAM241A, GADL1, FBXO15, SPTLC3, TEX35, RP1-164F3.8, AL023806.1, ACOT11, TOGARAM2, SMG1, ALPK1,
RP11-455G16.1, ASB3, FRK, CSPG4P12, PARGP1, MTND4P26, ADAM32, ABCA6, TCAF2, ASTN2, ZNF471, FSIP2, ZNF638, ACSM2A, OFCC1, ATP10B, SULT1B1, TMEM45A, ZSCAN30, KCNV1, TPH2, DAAM1, LINC02898, MORC4, XRN1,
CCDC14, TPTEP1, RP11-157L10.1, ERVW-1, PUS7L, CA5B, RPAP2, ARHGAP15, NXNL2, CLN5, SPATA6L, ORC4, CYP2AB1P, KMT2C, ATP9B, CTD-2554C21.2, RP11-153M7.3, ADH4, TBC1D8B, PHIP, C4BPB, CFAP54, WTIP, SOX11, KPNA5,
FRYL, ODF2L, CCDC125, ANKRD36, TRAPPC3L, EPPIN, INTU, BLOC1S6, B4GALNT2, JMJD1C, TAC4, SHPRH, AP002962.1, SFT2D2, DYNAP, TCF4, ATRX, MIPOL1, AC009060.1, CCDC169, ANKRD36BP2, MYLK3, ACSM2B, VPS13B, CHD9,
REL, PLEKHA5, OSBPL10, GPR22, SLC22A25, KMT2E, DNAJC10, CENPC, BFSP1, OGA, CYB5R4, TMEM236, HTN3, ADAMTS7P1, PPIP5K2, OPRD1, CCDC122, RASEF, MBD5, SPDYE15, NEDD4, REXO1L1P, RP11-52B19.1, EMX2, HSD17B2,
LDHAL6CP, TAOK1, IKZF3, RP11-536C10.3, KLF8, ABCA9, PIK3C3, OR1L6, AC008072.1, CLK1, AC109486.1, RDH16, CAPS2, RP11-241F15.3, ANKLE1, OLA1P3, POLR2J3, OGT, NBEA, FAM186B, CEP170, FCRL5, PGAP1, TMC2, EYS,
ABCC9, GSG1, CLASP1, AL137860.1, ATXN3, AC016142.1, AC104981.1, AL133335.1, PHC3, ZNF292, NFAT5, CPN2, DDX5, HACE1, EHBP1, BMS1P2, CCDC57, LRRC37A2, SHISAL2A, EFCAB6, ARID1B, RP11-286N22.8, ADAMTSL3, DGKA, MAGI2,
ZEB2, FHDC1, EIF4E, KIAA1328, RP11-157L3.11, AGO3, CNTNAP3B, NOPCHAP1, OPHN1, F2RL3, RP11-9J18.1, POGZ, MPV17L, KAT6B, MAP1B, ZNF532, FOXG1, IYD, KCNK6, NUDT3, MYORG, NR2E1, RGPD5, RANBP17, STON2,
APOL4, PINLYP, RP11-568K15.1, CCDC180, HELB, RP11-484L7.2, BAZ2B, GLB1L3, LCLAT1, ZNF117, DGKI, ZNF519, FLRT2, TP53BP1, RP11-124L9.2, SYNE2, TLK1, CNGB1, NIBAN3, ZIM2, PTPN4, PDE6A, POU5F2, ZNF518A, IGFL4,
DNM1P51, PNISR, PTP4A2P2, RCBTB2, CATSPER2, BBX, NAV3, ANKRD10, OR2A9P, TBC1D32, AC109829.2, MTCO3P21, AC008810.1, AL135745.1, FBXL20, AC066615.1, POU2AF1, C4orf36, THUMPD1, ZNF382, TTN, RP11-10O17.1, ZNF417, ZMYM2, C8orf34,
SF3B1, SLC25A16, PCMTD1, MARCHF6, C2orf81, EFHC1, CYP3A5, GSTO2, PCDHB13, DPY19L2P2, PTBP2, CTCFL, HAPSTR1, GBP4, AC021876.4, NSD3, FAM47E, LINC02210, UGGT2, CCSER1, ZNF37BP, SSBP2, POTEC, FTO, MCF2L2

Transcription factor: ZNF154 (zinc finger protein 154)
